# regulation of release of cytochrome c from mitochondria

Organism: Macaca mulatta
Source: Gene Ontology annotations
Aspect: biological process
Evidence codes: IBA biological aspect of ancestor; IEA electronic annotation

Any process that modulates the rate, frequency or extent of release of cytochrome c from mitochondria, the process in which cytochrome c is enabled to move from the mitochondrial intermembrane space into the cytosol, which is an early step in apoptosis and leads to caspase activation.

Genes annotated directly (1):
- PLSCR3 (phospholipid scramblase 3): involved in, IBA; IEA

Further genes annotated to more specific terms (32):
- AKT1 (AKT serine/threonine kinase 1)
- BAD (BCL2 associated agonist of cell death)
- BAX (BCL2 associated X, apoptosis regulator)
- BBC3 (BCL2 binding component 3)
- BCL2L11 (BCL2 like 11)
- BID (BH3 interacting domain death agonist)
- BIK (BCL2 interacting killer)
- FAM162A (family with sequence similarity 162 member A)
- FXN (frataxin)
- GHITM (growth hormone inducible transmembrane protein)
- GPER1 (G protein-coupled estrogen receptor 1)
- GPX1 (glutathione peroxidase 1)
- GZMK (granzyme K)
- HGF (hepatocyte growth factor)
- IFI6 (interferon alpha inducible protein 6)
- IGF1 (insulin like growth factor 1)
- MLLT11 (MLLT11 transcription factor 7 cofactor)
- MMP9 (matrix metallopeptidase 9)
- MOAP1 (modulator of apoptosis 1)
- NOL3 (nucleolar protein 3)
- OPA1 (OPA1 mitochondrial dynamin like GTPase)
- PARL (presenilin associated rhomboid like)
- PINK1 (PTEN induced kinase 1)
- PLAUR (plasminogen activator, urokinase receptor)
- PPIF (peptidylprolyl isomerase F)
- PRELID1 (PRELI domain containing 1)
- PRKN (parkin RBR E3 ubiquitin protein ligase)
- PSMD10 (proteasome 26S subunit, non-ATPase 10)
- PYCARD (PYD and CARD domain containing)
- TNFSF10 (TNF superfamily member 10)
- TP53 (tumor protein p53)
- TRIAP1 (TP53 regulated inhibitor of apoptosis 1)

Identifier: GO:0090199
Parent terms: is a regulation of mitochondrion organization
Regulates: regulates release of cytochrome c from mitochondria
Child terms with annotated genes: positive regulation of release of cytochrome c from mitochondria (17); negative regulation of release of cytochrome c from mitochondria (15)
